Organism: Homo sapiens
Source: DIANA-TarBase v9

Targets supported by Chimeric fragments (2):
RPL27, DNAH11

Targets supported by HITS-CLIP (1546):
AAK1 AATF ABCA1 ABCB1 ABCB10 ABCB7 ABHD14A-ACY1 ABHD17B ABHD2 ABI3BP ACAT2 ACSF2 ACSL1 ACSL6 ACSS2 ACY1 ADAM10 ADAM23 ADAMTS9 ADCY8 ADCY9 ADD2 ADGRA3 ADGRB3 ADGRL2
ADGRL3 ADIPOR1 ADM ADNP ADRB2 AFAP1 AFG3L2 AFP AGO4 AGPAT1 AGPS AGRN AGTPBP1 AHCTF1 AHCYL1 AK6 AKAP1 AKAP13 AKAP6 AKAP8 ALDOA ALS2CL AMER3 AMFR ANAPC2
ANK2 ANKFY1 ANKHD1 ANKRD17 ANKRD24 ANKRD40 ANKRD44 ANKRD50 ANKS1A ANKS1B ANO10 ANTXR1 ANTXR2 ANXA11 ANXA3 ANXA5 ANXA7 AOX1 APC APP APPBP2 APPL1 ARB2A ARFGAP1 ARFGEF1
ARFGEF2 ARHGAP19 ARHGAP19-SLIT1 ARHGAP32 ARHGAP44 ARHGEF12 ARHGEF7 ARL4A ARL6IP5 ARMH3 ARPC5L ARPP19 ARRDC3 ARSB ASAP1 ASAP2 ASTE1 ASXL1 ATF2 ATF6B ATG12 ATG2B ATP1A1 ATP1A4 ATP2B2
ATP2B3 ATP5MG ATP6V0D1 ATP6V1G2-DDX39B ATP8A1 ATPAF1 ATRAID ATRN ATXN1L ATXN7 ATXN7L3B AXIN1 AXL B3GNT2 BACH2 BAIAP2 BAMBI BARX2 BCAP31 BCAR3 BCL11B BCL2 BCL2L11 BCL2L2 BCLAF1
BCLAF3 BDP1 BECN1 BEND7 BEX1 BFAR BIN1 BIRC6 BLMH BLTP1 BMPR1B BMPR2 BNIP2 BOD1L1 BPNT1 BPTF BRD1 BRD3 BTBD1 BTBD10 BTBD8 BUB1 BUB1B BUB3 BZW2
C1orf21 C1orf74 C22orf39 C2CD2L C4orf33 C4orf46 C5orf34 C6orf62 C6orf89 CAB39 CALM3 CALU CAMK2A CAMK2N2 CAMK4 CAMKV CAMSAP2 CAMTA1 CAMTA2 CAPN2 CAPRIN1 CAPZB CARM1 CASK CASP9
CASTOR2 CAV1 CBR1 CBX3 CCDC136 CCDC186 CCDC50 CCKBR CCN2 CCND2 CCND3 CCNI CCP110 CCSER2 CCT6A CD200 CD44 CD82 CDC23 CDC42BPA CDC42BPB CDC42EP4 CDC42SE2 CDCA3 CDH1
CDH18 CDH2 CDIPT CDS1 CEBPA CEBPZ CELSR3 CENPU CENPV CEP43 CEP78 CEP85L CERK CFAP36 CHCHD2 CHCHD5 CHD2 CHD6 CHD7 CHEK1 CHM CHUK CILK1 CISH CLCN4
CLIC1 CLIP1 CLK1 CLN3 CMAS CMPK1 CNOT1 CNOT6 CNTLN CNTNAP2 COCH COG4 COL1A1 COL4A2 COL5A1 COPA COPB2 COPG1 COPS3 COPS6 CORO1C COX10 CPA4 CPAP CPE
CPLX1 CPNE1 CPSF6 CPSF7 CRACDL CRBN CREB1 CREB3L4 CRELD1 CRIM1 CRISP3 CRLF3 CRYBG3 CSE1L CSNK2A2 CSRNP3 CSRP2 CSTF2T CSTF3 CTNNB1 CTPS2 CTTN CTTNBP2 CUEDC2 CUL1
CUL2 CUL4B CUL5 CUL7 CXCL16 CXXC5 CYB561A3 CYP26B1 CYP46A1 CYTH3 DAAM1 DACT1 DAGLA DAGLB DAPK1 DBN1 DCAF12 DCBLD2 DCHS1 DCLK1 DCN DCTN4 DCUN1D1 DCX DDAH2
DDB1 DDI2 DDX11 DDX17 DDX3Y DDX42 DDX6 DEMA1 DENND4C DENND5A DGCR8 DICER1 DIS3L DLC1 DLGAP4 DMD DMTN DMXL1 DNAAF5 DNAJB1 DNAJC17 DNHD1 DNMT3A DOCK3 DOCK4
DOK7 DOP1A DOT1L DPYSL2 DPYSL3 DR1 DSEL DTNA DTX3 DUSP1 DUSP14 DUSP22 DUSP4 DUT DYNC2H1 E2F3 E2F5 E2F8 EBAG9 ECH1 ECT2 EDIL3 EDRF1 EEIG2 EEPD1
EFNA1 EFTUD2 EHD1 EID1 EIF1 EIF2B3 EIF3E EIF4A1 EIF4E2 EIF4ENIF1 EIF4G3 EIF5B ELF1 ELF4 ELOF1 ELOVL7 EML4 ENAH ENDOD1 ENO2 ENSG00000141979 ENSG00000254692 ENSG00000255872 ENSG00000256646 ENSG00000258830
ENSG00000259522 ENSG00000259529 ENSG00000260170 ENSG00000261732 ENSG00000261832 ENSG00000266086 ENSG00000267261 ENSG00000268279 ENSG00000272772 ENSG00000272897 ENSG00000279073 ENSG00000281938 ENSG00000282034 ENSG00000282988 ENSG00000283761 ENSG00000284431 ENSG00000284461 ENSG00000284820 ENSG00000284946 ENSG00000285130 ENSG00000285238 ENSG00000285542 ENSG00000285779 ENSG00000285901 ENSG00000285982
ENSG00000288550 ENSG00000288564 ENSG00000288637 ENSG00000288710 ENSG00000289503 ENSG00000289700 ENSG00000289761 ENSG00000290146 ENSG00000290149 ENSG00000290180 ENSG00000290315 ENY2 EPB41L1 EPC1 EPDR1 EPHB2 EPOR ERBB3 ERCC6L ERF ERI3 ERLIN2 ERMP1 ESR1 ESYT2
ETFA ETFDH ETNK1 ETV3 ETV5 EXOC2 EXOC4 EXOSC6 EXT1 EXTL3 FA2H FABP7 FAM13B FAM171A1 FAM234A FAM8A1 FANCD2 FAR1 FARP2 FASTKD1 FAT3 FAT4 FBN1 FBRS FBXL20
FBXO30 FBXO33 FBXO38 FBXO45 FBXW11 FERMT2 FGF1 FGFR1 FGFR2 FHDC1 FHIP2A FHOD1 FIG4 FIGNL1 FKBP3 FLII FLOT1 FMN1 FN1 FNDC3A FNIP2 FOXG1 FOXO3 FOXP1 FREM2
FRMD4A FRMD6 FRMPD3 FRYL FST FSTL1 FUBP3 FUZ FYCO1 FYRD1 FZD6 FZD8 G6PC3 GABPB2 GABRA1 GABRA2 GABRA3 GABRA5 GABRE GABRG2 GAD1 GALK1 GALNT3 GALNT7 GARNL3
GARRE1 GARS1 GCGR GCNT2 GDA GEN1 GGT7 GID8 GIGYF2 GIMAP7 GINS2 GIT1 GLRA2 GLUL GNAI3 GNAQ GNG3 GNL2 GOLM2 GOT1 GPATCH11 GPR156 GPR173 GPRASP2 GPRC5B
GPRIN3 GPX3 GREB1 GRHPR GRM2 GRM3 GRN GRPEL2 GSPT1 GSPT2 GTF2B GTF2H4 GZF1 H2AC21 H2AC6 H2AC7 H3C1 H3C3 HACD2 HADHB HBEGF HCK HDAC1 HDAC3 HDDC2
HEATR1 HECTD1 HECW2 HERC3 HES1 HID1 HIF1A HIF3A HIP1 HIRA HIVEP2 HIVEP3 HLA-DQB2 HLF HLTF HMCN1 HMG20A HMGB2 HNRNPF HNRNPH2 HNRNPL HOXA10 HP1BP3 HPX HSF2
HSP90AA1 HSPA4 HTATSF1 HTT HUS1 IARS1 ICAM1 ID3 ID4 IDH1 IDH2 IER5L IFRD2 IGF1R IGF2BP3 IGF2R IGFBP4 IGFBP7 IKBKE IL6ST INF2 INHBB INO80D INPP4A INPP5E
INTS14 INTS3 INTS6L IPO11 IPO7 IQCJ-SCHIP1 IQGAP1 IRF2BP1 IRF6 IRGQ IRX3 ISG20L2 ISY1 ISY1-RAB43 ITGA6 ITGAV ITGB5 ITM2B ITPR1 IVNS1ABP JAG1 JAZF1 JUN KALRN KANSL2
KARS1 KBTBD3 KCNA1 KCND3 KCNG1 KCNIP4 KCNJ6 KCNK2 KCNMA1 KCNN2 KCNQ5 KDM5A KDM6A KIAA0319L KIAA1191 KIAA1549L KIAA1958 KIF11 KIF1B KIF21A KIF22 KIF23 KIF5B KIF5C KLF11
KLF3 KLF6 KLHL2 KLHL9 KNTC1 KPNA4 KPNA5 LAMA5 LAMC1 LAP3 LARP1B LARP4B LCOR LENG8 LETMD1 LIF LIN54 LMAN1 LMAN2L LMBR1L LONRF1 LOXL4 LPGAT1 LPP LRBA
LRIG1 LRIG2 LRP1 LRP10 LRP12 LRP1B LRP2 LRP4 LRP6 LRP8 LRRC42 LRRC58 LRRC7 LRRC73 LRRC8B LRRFIP2 LRRN1 LSM11 LSS LTBP1 LTN1 LUZP1 LYPLA1 LZTS3 MACF1
MACIR MAFB MAG MAGI2 MAGT1 MAL2 MALRD1 MALSU1 MAML1 MAML2 MAML3 MAMLD1 MAP1A MAP1B MAP2 MAP2K4 MAP2K7 MAP3K12 MAP3K5 MAP7 MAPK13 MAPK8 MAPK8IP1 MARCKSL1 MARK1
MARK3 MARS2 MAS1 MATN2 MATR3 MB21D2 MBNL1 MBTPS2 MCCC1 MCM5 MCOLN1 MCTS1 MCU MCUR1 MDM4 MED10 MED14 MED24 MED28 MEF2C MEGF9 MEIS2 MEST METAP1 METTL17
MGA MGAT4C MGAT5B MIGA1 MMAB MME MMP17 MMS22L MOB1A MORC2 MPHOSPH8 MPHOSPH9 MPZL1 MRFAP1 MRM3 MROH1 MRPL1 MRPL43 MRPL48 MRPL9 MRPS22 MSANTD3-TMEFF1 MSH6 MSL1 MT1E
MTCL1 MTERF2 MTF2 MTHFD1 MTMR10 MTSS1 MTURN MVP MYBL1 MYCBP2 MYLIP MYO5A MYO6 MYO9A MYRF NAA15 NAB1 NACC2 NAP1L1 NASP NBR1 NCAPD2 NCAPG NCKIPSD NCOR1
NDFIP1 NDUFB5 NDUFS1 NECTIN3 NEDD8 NELL1 NELL2 NEMP1 NF1 NFASC NFAT5 NFIA NFIB NFIX NFKBIZ NFYA NHERF1 NHLRC2 NIBAN1 NIN NIPBL NIT2 NKRF NLGN3 NME1
NMNAT2 NNAT NOB1 NOLC1 NOP2 NPC2 NPM1 NR3C1 NRCAM NRDC NRF1 NRXN2 NT5DC1 NTRK2 NUAK1 NUAK2 NUMA1 NUP160 NUSAP1 NUTF2 NXPH3 NXPH4 OASL OBI1 OBSL1
ODC1 OPLAH OSBPL1A OSBPL3 OSBPL6 OSMR OTUD3 OXCT1 OXR1 OXSR1 P3R3URF-PIK3R3 PABPC1 PABPC3 PABPC4 PACS1 PACSIN1 PAFAH1B1 PAICS PAIP2B PAK2 PANX1 PAPOLG PARD3B PARP6 PARVA
PATZ1 PC PCDH1 PCDH11X PCDH9 PCDHAC1 PCDHB16 PCDHGA1 PCDHGA10 PCDHGA11 PCDHGA12 PCDHGA2 PCDHGA3 PCDHGA4 PCDHGA5 PCDHGA6 PCDHGA7 PCDHGA8 PCDHGA9 PCDHGB1 PCDHGB2 PCDHGB3 PCDHGB4 PCDHGB5 PCDHGB6
PCDHGB7 PCDHGC3 PCDHGC4 PCDHGC5 PCF11 PCM1 PCYOX1 PDCD6IP PDE4DIP PDGFC PDIA4 PDK2 PDLIM1 PDLIM5 PDS5A PDS5B PEDS1-UBE2V1 PEG10 PEX14 PEX16 PFDN5 PFKP PGAP6 PGGT1B PGK1
PGM3 PGS1 PHB2 PHF1 PHF12 PHF21A PHGDH PHLDB1 PHPT1 PHYHIPL PI4KA PICALM PIEZO2 PIGO PIKFYVE PIM3 PINX1 PIP4K2B PIP4K2C PKD1 PKDCC PKNOX1 PKP3 PKP4 PLAGL2
PLAT PLAU PLCD1 PLCG1 PLEKHB2 PLK4 PLPPR1 PLS1 PLS3 PLXNA2 PLXNA3 PLXNC1 PMP22 PODXL POGZ POLD2 POLE3 POLI POLR1B POLR3C POMP POU6F1 PPAT PPFIA1 PPFIA2
PPIF PPIP5K2 PPM1E PPM1F PPOX PPP1CC PPP1R11 PPP1R12A PPP2R1B PPP2R2C PPP3CA PPP3CB PPP4R1 PPP4R3A PPP6C PPT1 PRC1 PRDX6 PREP PRKAA1 PRKAG1 PRPF39 PRR11 PRRC1 PRRC2C
PRSS12 PRTG PSAP PSAT1 PSD3 PSMA2 PSMB2 PSMC4 PSMD12 PSMD14 PSMD6 PSME4 PTBP2 PTCH1 PTEN PTGER4 PTGS2 PTPN13 PTPN18 PTPN21 PTPN4 PUM2 PWWP2A QKI RAB11FIP4
RAB25 RAB33B RAB3GAP1 RAB5A RAB8B RABEP1 RABGEF1 RAC1 RAD51D RAD54L2 RAF1 RAI14 RALBP1 RALGAPA1 RALGAPB RALY RALYL RANBP3 RAPGEF4 RARS1 RASAL2 RASGRP1 RASSF4 RBBP5 RBBP7
RBFOX2 RBM12B RBM25 RBM5 RBMS1 RCHY1 REEP1 RELN REPS1 RESF1 RET RETREG1 RETREG3 REV1 REV3L RFC3 RFT1 RFX3 RFX5 RGL1 RGS3 RHBDF2 RHNO1 RHOBTB3 RHOC
RIMS1 RIMS2 RING1 RLIM RMC1 RMDN3 RNF114 RNF13 RNF14 RNF144A RNF144B RNF167 RNF169 RNF19A RNF20 RNF24 RNF31 RNF41 RNGTT RNPEP RO60 RPA1 RPA3 RPL10A RPL12
RPL34 RPL36A-HNRNPH2 RPL36AL RPL5 RPLP0 RPS10 RPS10-NUDT3 RPS14 RPS19 RPS3 RRAGC RRM1 RRM2 RRP9 RSBN1L RSPO3 RSPRY1 RTL8B RTRAF RTTN RUFY1 RUNX2 RUSC1 RUVBL1 RUVBL2
RWDD1 RWDD4 RXYLT1 RYBP RYR2 S100A14 SAFB SALL4 SC5D SCAMP1 SCAP SCHIP1 SCN1A SCRT1 SCYL1 SEC11A SEC13 SEC16A SEC23B SEC24D SEC31A SECISBP2L SEH1L SELENOT SEMA4G
SENP2 SENP3-EIF4A1 SERINC2 SERPINE1 SERPINF1 SESN3 SESTD1 SET SETDB1 SF3B2 SFXN1 SGSM3 SH3BP4 SH3BP5 SH3GLB1 SH3PXD2A SH3TC2 SHANK2 SHH SHOC2 SIK3 SIMC1 SIN3A SINHCAF SIPA1L2
SIRAL1 SIRT1 SIX5 SKP1 SLAIN2 SLC10A3 SLC11A2 SLC12A5 SLC12A8 SLC16A10 SLC16A6 SLC19A2 SLC23A2 SLC24A2 SLC25A13 SLC25A36 SLC25A4 SLC25A44 SLC25A46 SLC30A4 SLC35A5 SLC35B4 SLC35H1 SLC38A2 SLC39A1
SLC39A6 SLC39A9 SLC43A2 SLC49A4 SLC5A6 SLC6A11 SLC71A1 SLC71A2 SLC7A11 SLC9A3 SLC9A6 SLC9D1 SLF2 SLIT2 SLITRK3 SMAD4 SMAD5 SMARCA2 SMARCA5 SMARCAD1 SMARCC1 SMARCD3 SMC2 SMC6 SMCHD1
SMPD1 SMPD4 SMU1 SMURF1 SNF8 SNRNP70 SNX13 SNX19 SNX27 SNX29 SOAT1 SOD2 SORCS3 SORL1 SORT1 SOX18 SOX5 SP3 SP4 SPAG5 SPAG9 SPARC SPART SPATA2 SPATS2
SPEG SPG11 SPG21 SPOPL SPRED1 SPSB1 SPTBN4 SQOR SQSTM1 SRP72 SRR SRRM1 SRSF1 SRSF10 SRSF9 ST13 STAB1 STAC2 STARD10 STARD3 STC1 STEAP1 STK39 STK4 STON2
STRBP STUM STX1A STXBP1 STXBP5 STYX SUCLG1 SUDS3 SUGT1 SUMF2 SUOX SUPT16H SUPT3H SURF4 SUSD6 SV2B SVIL SYBU SYCP2 SYMPK SYN1 SYNE2 SYT16 SYTL2 TACC1
TAF1B TAF6 TAGLN3 TANC2 TAOK3 TAPT1 TASOR TBC1D20 TBC1D9 TBL1X TCEA2 TCF12 TCF25 TCF4 TDP1 TEKT5 TENM1 TENM2 TES TFE3 TFG TGFB3 THAP4 THBS1 THOC2
THRB TIE1 TIPARP TK1 TLE5 TLN2 TLR4 TM9SF1 TM9SF2 TM9SF3 TMCC1 TMED4 TMEFF1 TMEM101 TMEM109 TMEM131 TMEM132B TMEM147 TMEM192 TMEM209 TMEM268 TMEM41B TMEM43 TMEM47 TMEM59
TMEM8B TMF1 TMOD2 TMTC2 TMTC3 TMTC4 TMUB1 TNFAIP3 TNFRSF21 TNKS2 TNPO1 TNPO3 TNS2 TOB1 TOGARAM1 TOLLIP TOMM20 TOMM5 TOMM70 TOPBP1 TOX4 TP53BP1 TP63 TPCN1 TPD52L2
TPP1 TPT1 TRAF3 TRAFD1 TRAIP TRAPPC11 TRAPPC3 TRAPPC9 TRERF1 TRIM2 TRIM3 TRIM33 TRIO TRIT1 TRMT1L TRMT2B TRMT9B TRPC1 TRPM4 TRPM7 TRPS1 TRRAP TSC22D2 TSC22D3 TSEN34
TSNAX TSPYL5 TSR2 TTC7B TTC8 TUB TUBB2A TUBD1 TUFM TUG1 TUT7 TXNIP TYW3 U2SURP UBA3 UBAP1 UBE2Q1 UBE2Q2 UBE2R2 UBE2V1 UBE2V2 UBE4B UBN2 UBQLN1 UBQLN2
UBR2 UBR3 UBR5 UBXN4 UFL1 UGDH ULK2 UNC79 UNG UQCC1 UQCC5 URM1 USB1 USO1 USP14 USP19 USP2 USP24 USP25 USP34 USP36 USP38 USP45 USP46 USP53
UTP15 UTRN UVRAG VAMP2 VAMP3 VAPA VARS2 VCAN VCP VCPIP1 VEZF1 VHL VIRMA VMP1 VPS13B VPS13C VPS13D VPS33B VPS72 VPS8 VRK1 VRK3 VSIR VSTM2L VTA1
WAC WASF2 WDFY3 WDR1 WDR19 WDR33 WDR47 WDR6 WDR90 WNK2 WWC3 WWP2 XIAP XPO1 XPO4 XPO6 XTBD1 YAP1 YIPF5 YME1L1 YTHDC2 YWHAB YWHAQ YWHAZ ZBTB10
ZBTB18 ZBTB34 ZBTB37 ZC3HAV1L ZDHHC22 ZDHHC23 ZDHHC5 ZDHHC9 ZER1 ZFR ZFX ZFYVE1 ZFYVE27 ZIC5 ZKSCAN8 ZMYM2 ZMYND11 ZNF106 ZNF169 ZNF181 ZNF226 ZNF230 ZNF24 ZNF32 ZNF362
ZNF426 ZNF451 ZNF460 ZNF483 ZNF507 ZNF580 ZNF583 ZNF618 ZNF655 ZNF664 ZNF71 ZNF775 ZNF776 ZNF793 ZNF880 ZNHIT1 ZNRF1 ZRANB1 ZRANB2 ZSWIM6 ZYG11B

Targets supported by HITS-CLIP, PAR-CLIP (491):
MED26, CLCN3, SUPT6H, ARHGEF18, NPLOC4, EXT2, ADIPOR2, NOTCH2, TNRC6C, CBLL1, ARID5B, TCP1, ABL2, GFPT1, PIP4P1, PPP2R1A, KDM5C, GIGYF1, CCAR2, RIF1, IRF2BP2, SCD, CLPTM1, HERC1, ACTB,
NOL9, EEF2, ATP6V1A, ZZEF1, NUFIP2, EMSY, LOC112694756, CAD, NARS1, BCL9L, LARP1, RPN2, INPPL1, NPAT, HIF1AN, PARP2, KDM5B, PRKDC, UBA52, B4GALT2, NPDC1, GART, ENO1, LMF2, TEAD3,
ACVR2A, ARK2N, PREB, LRRC8D, SF3A1, PFAS, SCRN1, PALS1, ACTN1, TRAF7, AKT2, DAB2IP, JADE2, SLC2A1, EWSR1, RBM22, HECTD4, ATAD1, BLTP2, ACOX1, UBTF, CLUH, SPTBN2, HNRNPA2B1, TMEM214,
NUDT3, BTBD3, MED13L, FLNC, HUWE1, KAT6B, UNC45A, PEAK1, KAT6A, PHAF1, MNT, FAM120A, PCNX3, ZNF148, RAI1, KDM2A, YTHDF3, UBQLN4, WTAP, AFDN, AP3D1, TMC6, R3HDM2, PML, DCAF1,
RMND5A, ECPAS, PTBP3, TMED10, EP400, HNRNPUL1, CRAMP1, MED12, YES1, PSMD3, INSR, DHX40, MADD, CDK17, TINAGL1, CHD4, GAS7, MLLT6, CREBBP, ATG9A, IRF2BPL, FLNB, WIPF2, ATXN1, NCBP3,
VEGFA, CEP350, BAZ2A, HSPG2, DGCR2, ZBTB20, NXF1, TRIM28, CELSR1, RPL31, CIT, NFKB1, BCL9, CAPZA1, PIK3R3, DST, HIPK1, SMG9, RGMB, BRD4, SP1, RAB5C, PELP1, BAZ1B, PHC2,
KCTD5, SON, ARF6, KMT2D, MIER3, PBRM1, ARHGDIA, PSMD1, DEK, CTDSP2, SREBF1, TXNRD1, FAM193A, ACADVL, FASN, ADAM17, CEMIP2, NOTCH3, ACTG1, CCDC47, MDN1, LMNB2, NUP35, CCDC6, PLD3,
CLTC, CELSR2, TAF10, ZNF574, RPL19, FLCN, KLHL11, CKAP5, PBDC1, WDTC1, MAP3K3, EP300, GPATCH8, ABCA2, E2F2, INTS10, AHDC1, FOXK2, ATF7IP, PLXNA1, MYO1C, SRCAP, HMGXB3, ACTR2, RANGAP1,
HMOX1, COL6A2, PRPF8, ATOSB, NME4, SOCS4, RBM15, NCKAP1, PNMA1, ZNF281, TOP1, MTMR4, ILF3, AP1G1, DLG5, XPC, MICALL1, NUCKS1, ZFHX3, LRRC8A, ETV6, MT-ND5, RPS16, CDC25B, MBTPS1,
MT-ND4L, ZBTB4, UHMK1, UBA1, EIF3B, SMARCD1, GLCCI1, GPS1, CASC3, EIF3A, ZNFX1, POLR1A, NMNAT1, KDM4A, DMWD, SF3B3, BLTP3B, MSL2, DIP2B, PTPRG, SMYD5, PSMD8, CPNE3, CDH3, CHD9,
SRPRA, TRIB1, BTRC, MYO1D, NCAPH2, ZXDC, ASB3, PPP1R9B, PHC3, SMARCD2, UBR4, LNPEP, MYO5B, GCN1, APAF1, DUSP7, PCBP2, PIGT, MARS1, EFNB2, SETD5, CCND1, ZFTRAF1, MAP4, EMG1,
MARCHF6, APH1A, ANKHD1-EIF4EBP3, COBL, PPIG, BRD10, NFE2L1, TLN1, ELAVL1, EXOC1, LTBP4, URI1, MICAL3, FAT1, TOM1L2, DHCR24, MCM7, SHROOM3, B4GALNT1, HIC2, SRRM2, XRCC6, SMG5, SETX, H1-4,
PTGFRN, ARID2, CENPF, ACIN1, FOXJ2, NOP56, MDM2, TKT, MSI2, ACTN4, TNRC6B, ZEB2, CELF1, EPC2, ATP6V0B, PUM1, G3BP2, SIPA1L1, SLC4A2, PRPF19, FAIM2, AHCY, MLEC, CD2BP2, PTDSS1,
RAB3GAP2, FOXP4, RREB1, LYPLA2, FBXO41, PFKL, EGR1, MYH9, NFE2L2, PPTC7, MYO9B, SLC25A32, TFRC, PCNX1, LSM14A, CDCP1, NET1, RMI1, UBAP2, DYNC1H1, TEAD1, NUP205, RAB1A, SZT2, RAN,
UBN1, CD81, SFPQ, SP2, RHOB, DMTF1, TBC1D9B, MGRN1, SPEN, GATAD2B, TET3, TMEM97, SCAMP3, SMG8, ID2, HNRNPLL, DHX36, PSMD2, ZNF142, PTBP1, BHLHE40, SPRY4, UBAP2L, RC3H2, CCT4,
FKBP4, DERL2, RAP1GDS1, YTHDF1, PRMT2IP, PLEKHA6, SNRNP200, USP22, MTCL2, KANSL3, CPEB3, NUP155, EIF4G2, SEC14L1, EDC4, C2CD3, ZMYM4, THAP11, ANKRD11, OSBPL5, STAT3, CHTOP, RGS2, FRS2, GAB2,
UBE2Z, PCBP1, GRHL2, TJP1, CCNT1, RBM10, GRIN2B, NAT10, MAPK8IP3, LRRC41, SNX3, TRAK2, GBF1, MYO19, SHANK3, ZFHX4, DSP, KLF5, SEPTIN11, FOSL2, TNXB, PRDX1, SAP130, CAMSAP1, ZFP36L2,
NIBAN2, HIPK2, EMC1, KPNA6, TYK2, HMOX2, GTF3C2, RFX7, KPNB1, DDX39B, COMT, ARID1A, ATP2A2, MIEF1, ARNT, SRGAP2, CBX5, PPRC1, GLG1, COL12A1, NAA60, CDC20, ABL1, SH3BGRL3, ZNF384,
IFI6, KMT2C, ITPRID2, IPO9, MAN2A2, BAG6, ATP5F1A, TULP4, USP54, HDAC7, MCM3AP, SPTBN1, FLNA, NUMB, RIC1, CGGBP1, ASCC3, SRPK2, TUBB, USP9X, KIF26A, DHX33, ATXN7L3, DDHD1, URB1,
GMEB1, CANX, DHRS7, APBB2, FGFRL1, KDM6B, FXR1, ALYREF, USP7, SEC24C, ARAF, SPTAN1, TPP2, BCL2L1, ANKRD52, AGAP1

Targets supported by Luciferase Reporter Assay (3):
- ADAMTS17 (ADAM metallopeptidase with thrombospondin type 1 motif 17)
- CHST6 (carbohydrate sulfotransferase 6)
- EIF2S3 (eukaryotic translation initiation factor 2 subunit gamma)

Targets supported by PAR-CLIP (1387):
CUX1, RARG, PDZD8, PAQR4, POLR3A, SRSF7, RNF10, RABGGTB, PLEKHJ1, CAVIN1, ARID3B, ADARB1, FAM168B, HMGA1, RTL8A, PTPRS, BAHCC1, PER1, CDC42EP3, ARHGEF1, ERC1, RPL32, ZNF513, SACK1H, RNF43,
TFAP2A, LGR6, PRRC2A, FAM162A, ATOH7, BMF, TOMM40, CTR9, ZNF335, ZSWIM4, CUTC, CNN2, PTPRU, ADGRL1, RALGPS2, KLF13, UPF2, TBC1D2B, DUSP2, LTO1, TMEM33, MECP2, RNF19B, SH3PXD2B, KMT5A,
DDX54, ZDHHC24, RAVER1, PHF13, LONP1, ABHD14B, CYB561, FURIN, ST6GALNAC6, MPRIP, AKIRIN1, ZBTB45, STARD4, MYBL2, CBFB, CNOT3, SARS1, LHFPL2, HMGB3, TRABD, DIAPH1, BAHD1, TIAM1, ABLIM1, CEP162,
OTUB1, AP2M1, ZNF692, E2F1, TADA3, ESS2, SLC35B2, GALNS, SRSF8, NSD1, AK2, IGDCC4, FAM53C, ARPC2, FSCN1, CRKL, ALS2, CHERP, TRIB3, NCK2, HPS1, RANBP2, LPAR2, SYNE3, NUFIP1,
FBL, HYPK, TENT4A, YJU2, MTREX, LITAF, RNF139, EPN2, IPO4, PEX2, CTIF, PCNA, PRX, PPP6R1, ALDH4A1, TPX2, EMC10, PRKD2, ARAP3, ITPR3, CPOX, CIZ1, TMEM39B, EZR, HSP90AB1,
RRP1B, LCLAT1, SNX25, LSM8, SLC35E2B, NOPCHAP1, CCDC124, SLC16A3, DPYSL5, CAPNS1, BRPF1, IGSF8, ARHGAP39, IER3, PANK2, GLIS2, ZC3H4, VPS33A, ZNF316, SLC66A1, KHNYN, SLC67A2, DGKZ, ZNF544, COL28A1,
VASP, NMT2, QRICH1, ATP5PD, MIDEAS, GTPBP4, LONRF2, NEURL4, DENND1A, FEM1A, MARF1, DYNC2I2, PLAUR, COTL1, PDIA6, TFIP11, ZNF444, PCED1A, TBC1D13, CSTF1, PAQR7, BSDC1, ITGB1, ASXL2, MT-CYB,
INVS, RSL1D1, POGK, BCORL1, MCMBP, CLPB, IFT22, DNAI7, DDX55, CMBL, ANAPC15, RHOG, AP2B1, IRS2, CSRNP2, CEP85, SLC25A5, MBOAT7, RUSC2, UBE2S, SCARB1, BATF2, PRR12, FZD3, CTCF,
PRPF4, ZNF687, HERC2, GPC2, JARID2, BLTP3A, MCL1, COPZ1, APLP2, UQCC6, BABAM1, DISP2, INTS1, STX18, MFAP1, RAB3B, CPD, SF1, IRS1, TSHZ1, USP13, MMRN2, DAB2, PAF1, GNA12,
NCKAP5L, HMGN3, LYPLAL1, PABPN1, TTBK2, PLA2G6, MAPRE1, FARSA, ANKRA2, PAN3, APEX1, RTL10, SEPTIN9, PACC1, DPF2, TNPO2, TAPBP, SPINDOC, SOCS3, RBM42, SLC25A39, FAM234B, RRP15, SEC61A1, CFL1,
PRMT5, EIF4G1, TRUB2, CHKA, FBRSL1, KIFC1, CDT1, CDC5L, CCDC150, CSRNP1, MCM2, LETM1, EIF4EBP2, HMG20B, MEX3B, SLC7A5, NOM1, RAB22A, PSME3, ABTB3, KHDRBS1, NUP98, TMBIM6, PHF2, CCDC102A,
CABLES1, IGSF9B, CEP131, H2BC5, UBC, VPS37B, PABIR2, SND1, NELFB, NEK8, RPTOR, AP3S2, RABL6, AUP1, TMEM185B, ACVR2B, MGAT1, TAOK2, RPLP2, CARS1, SLC19A1, NR6A1, ELK3, NECTIN1, DOCK6,
LAMB2, ZMIZ2, CLSTN3, MMP19, GATAD2A, FAM181B, MT-CO3, URGCP, GAN, ANKRD10, ZC3H12C, CLMN, KMT5B, ZC3H6, CENPO, WDR74, OGDH, SOCS7, EPHB4, GOSR2, CDR2, NRBP1, PGLS, WRAP53, RNF187,
PTPN11, CIMIP2B, OAS3, EMC8, RNF40, CTNNA1, ZNF644, RNF121, DPH2, PIEZO1, DLST, CDK5R1, TPM2, SLC48A1, GNAZ, DENND4B, TMEM255B, RCC2, PHYKPL, HSPBP1, CASKIN2, SCAF1, ZNF263, BMS1, ATF3,
ELOA, ELFN2, CCM2, CBX2, DEPDC5, POLR2E, IRF1, KHDC4, SACS, TMEM69, THOC5, PPARA, FBXL15, RASSF5, PTK2B, GPI, RFC5, SEPHS1, SAMD4B, SMG1, PRR14L, RFX1, DIDO1, AMBRA1, SYDE1,
RFC1, ERLIN1, MKI67, CCDC92, DDA1, SLC3A2, UBASH3B, VPS18, H6PD, SAT1, METAP2, RNF44, CRTAP, NSD2, B4GALT3, GATAD1, TRIM14, NUCLEOLIN, MRTFB, PIK3R2, MED25, AGFG2, GUCA1B, GDF15, VANGL1,
E2F4, KMT2B, ELK1, MALL, NUCB1, MTHFD2, SMARCC2, PLEKHO2, DKK1, COPS2, PGRMC2, ATP1A3, ARHGAP23, ENSG00000260272, SNAP47, NOTCH1, XDH, SYVN1, GRB2, TNNT1, NDOR1, TRIP10, PIP4K2A, SEZ6L2, ZNF250,
CNOT7, MIDN, USP12, ITGA3, PPP2R5B, DDX49, AGO1, HASPIN, BLVRB, PPIL2, ARID1B, EXOC8, MRPS17, MED19, SCMH1, GATA2, KRT19, MYBBP1A, TADA2A, GCNT4, WDFY4, ARHGEF17, EDARADD, DIPK1B, TRIM37,
DDIT4, DPM2, MAX, OSBP, CLDN12, ZNF324, ANP32A, TAOK1, GNAI2, PPP1R15B, NR4A1, CTDNEP1, DNMBP, APEX2, PKMYT1, ARRDC1, FBXO34, CPT2, PAK4, ALKBH5, PARP4, MARCHF7, AP1B1, TMEM54, RAP1GAP2,
MID1IP1, TAF3, EHBP1L1, REST, WWC1, ARL8A, NDST1, PTPRF, NOL6, AKAP12, ZNF787, CTDSPL2, DAXX, SRC, GJC1, WDR37, OTUD1, SFT2D2, ESYT1, IGSF9, STRN3, WDR82, USP37, TRIM15, U2AF2,
TMEM86B, EEF1A2, ZC3H18, PDE7A, ZNF740, STMN1, HNRNPK, LAD1, CBX7, LUC7L2, DCAF5, RBMX, SNRPB, SEMA7A, CCDC137, DCAF7, TWNK, VPS28, TAF4, TUBA1C, BLCAP, RPAP1, ZNF410, PA2G4, PEDS1,
PPP2R2A, ADNP2, REXO1, DUSP6, MRC2, IFI30, DCTPP1, TNS1, PGP, ASB6, CHTF8, ING4, NECAP1, POP1, GPC4, CSNK2B, SPIRE1, BTN3A1, GPR153, POP7, AQR, ETV4, ZC3H7B, YARS1, SLC25A12,
AGPAT3, QSOX1, SEMA6B, EFCAB14, SRRT, NXN, OSBPL2, NUMBL, ZNF518A, ENSG00000263020, CNOT12, LIMK1, TOB2, DPP3, TTYH2, SLCO4A1, SMIM7, NAXE, WWC2, XRCC1, KRT8, FOXJ1, CLK3, COLGALT1, MMS19,
TSEN54, MVD, DDX23, DCPH1, NAPRT, FAM174C, ZSWIM8, KMT2A, PDE12, NUP107, SHQ1, NCOA1, PELI3, NR2F6, FCF1, CRACD, CLIP4, MAP3K9, RAPGEF1, MFHAS1, POM121C, NIPSNAP1, FRS3, TGFBR1, TNRC18,
MUTYH, GPR75, CACNA2D2, SGCB, POU2F1, SSU72, TMEM168, DYRK1A, WIZ, TALDO1, RPL4, LDLR, GRSF1, MAST2, ZC3H13, SH3RF1, CKB, RUNX3, WDR26, TASOR2, PLEC, KDM3B, GAS2L1, VPS35, PTPA,
RRN3, ZNF326, ZNF800, BAG3, NACA, LSR, GTF3C1, MKNK2, PGM1, AMOTL2, RRBP1, PDIA3, UBB, WDR18, ULK1, STRN4, UAP1L1, MSANTD7, SMAD3, ATN1, NSFL1C, SMARCB1, CLN8, MAZ, FKBP8,
SF3A2, RPL28, CDK12, CHMP7, SHROOM2, AP2A2, TP53I13, CASP7, REPIN1, LY6E, LTBP3, CDK16, SRF, GNL1, KPNA3, UBALD2, PENK, MBD3, VAC14, ZNF48, DNAAF3, WNK1, KIF18B, KLC2, ASH1L,
ASCC2, LMNA, ATAD3A, PPP2R5D, ARHGEF10, ZBTB7B, MLPH, NFKB2, SCNN1A, RORA, SLC4A1AP, TPR, N4BP3, ZNF805, IKZF5, LSM3, SSBP3, WDR76, ADM2, FCGBP, LIMA1, STXBP4, RAB11B, CACTIN, MRRF,
TACC3, PATL1, PVR, UNC5B, PPP1R37, SEC24B, ABI1, ZNF592, TMEM127, PRDM4, CXCR4, NF2, SIM2, BCKDK, ITPKB, AURKB, MED1, PALM2AKAP2, PUF60, WDR46, EPPK1, PRPF40A, UBE2I, TMEM64, ERAL1,
ZFAND5, TNS4, SELENON, ZBED8, HSP90B1, YLPM1, GAL3ST1, RHOA, SLC38A12, KXD1, CDCA7, RBM14, ABHD3, CPSF1, DISP3, TP53INP2, ATP6V0A1, AP1S1, SPHKAP, SPINT1, MBD2, MLLT1, SNRK, CHCHD4, CASP8,
ATP13A1, ZKSCAN1, CC2D2A, TSC1, TAX1BP1, HELB, HSPH1, AARS1, FOXJ3, CCNF, RPS9, ARHGEF3, CDKL5, TCF20, CPEB2, BTF3L4, TRMT1, ZNF850, ARHGEF16, ENSG00000260836, RPA2, ATOSA, RECK, STOML2, TCF3,
C14orf132, CMTM6, CDK11B, RC3H1, LLGL1, MBD1, AHNAK, RRS1, DECR2, DNMT1, GRIN2D, RCOR2, KLF16, SEPTIN8, ZC3H14, ANO6, BRAT1, YOD1, KREMEN1, USP31, EVI5L, SBF1, TMEM171, TTC7A, PARD3,
BBX, SNW1, MTDH, MTF1, ADAM15, ZNF219, RXRB, SDF4, DCTN1, MRTFA, INCENP, DDB2, XRN2, NIT1, RASA1, S100PBP, TBC1D2, TOPORS, CIC, NKTR, H2BC15, DPP9, NUDT19, CDK13, POM121,
ARHGAP30, RBM12, ZFYVE19, CNOT8, RNF126, NONO, BCL2L12, PDIA5, BICRA, EEF1AKMT2, RNF141, SRP68, CHAF1B, HDLBP, ZNF609, ARF3, ZNF12, PHLPP1, TNFRSF10B, AJUBA, ZNF771, SORBS3, CC2D1A, ZMAT3, KCNV2,
AEN, ZNF791, TNRC6A, SLC25A23, ARHGAP35, CHST11, SLC39A14, TRIM26, SLC1A5, ARHGEF11, RBPJ, TERF2IP, TMEM164, RPRD1B, ARRB2, DFFA, PDP1, LAMTOR1, MAGOH, ESRP2, PLEKHM2, MFSD6, HAPSTR1, DCTN5, FLYWCH1,
MTSS2, CDC37, GRB7, GORASP2, PGAP4, RAD54L, COPS7A, METTL25B, LMX1B, FOXN3, MBD5, MAPK1, SRSF3, FHIP1B, ALOXE3, IST1, JPT2, TRIP6, BLOC1S2, DGKD, PYGO2, MET, LAMTOR2, ADA, SLC20A2,
PLEKHM1, SPRYD3, OBSCN, DOCK10, GOT2, KCTD13, TBL3, HS1BP3, PRDM10, MAP2K3, KPNA2, KRI1, ITPRIPL2, CRIP2, PIM2, IKZF4, SAMD8, BRD2, HDAC5, SSR1, GOLIM4, KATNB1, DGUOK, ALAS1, CCNL1,
SLC7A1, TMED9, H3C10, PKN2, TUBB4B, AMOTL1, SBNO2, LSM1, TCOF1, AHSA1, RNF146, FOXC1, FOSL1, EIF1AD, RIC8A, SCAMP2, CYFIP1, EPB41L4B, CBX6, ITGA2, CNIH1, ACD, CNPPD1, PPM1B, ENTPD4,
FBXL18, BAG5, STIP1, BAP1, TAP2, DRAP1, ZNF431, CERS2, ME1, SLC35F6, MYC, MCM10, ZNF469, CFAP43, ASPH, WDR54, DDX10, FECH, MYORG, CLCN5, FKBP9, HGH1, DDRGK1, GPR137, GSE1,
GPATCH1, LATS1, PTPRQ, ADISSP, ZNF74, FAM222B, INPP5D, XRCC3, MLXIP, BCAT2, ENKUR, AJM1, CHD8, SRRM3, CAST, USF2, SNU13, IP6K1, APOBEC3C, CDC73, HERPUD1, MRPL37, CCDC149, ZBTB17, LTA4H,
ZFPM1, ATP5MC3, CREB3L2, AGPAT5, RIN1, LZTS2, SMC3, PCGF2, TMCC2, SSRP1, GCLC, SIPA1L3, RPS21, C1GALT1, PSRC1, MOB4, ZYX, PTGES, FAM171A2, ARHGAP29, ZNF37A, ACTMAP, ZNF827, APC2, ZNF654,
LATS2, SDC3, MAPT, MEN1, CDH24, SKI, ALG3, ZFAND3, PTK7, TCAP, SAE1, SACK1G, SRSF2, PLIN3, COASY, BBC3, RAB11FIP2, PLCD3, NKD1, ISOC1, STAM, PLXNB2, PAX2, NR2C2, OPA3,
DHX16, SLC29A2, UHRF1, P3H3, DOP1B, PSMA5, EFNB1, LRP5, SF3B1, AXIN2, SHMT2, PPP1R18, IRAK1, ZBTB39, GMIP, ANO1, RERE, C1orf116, THOP1, KAT7, MAT2A, SLMAP, P4HA1, PDE4A, TNFRSF18,
TMPPE, ZC3HAV1, GLE1, PHTF2, MAP1S, AURKA, ABR, RBM33, HPCAL1, TET2, FXYD5, SUPT7L, TBC1D8B, ANKRD33B, CLSPN, KIF1C, GTF2F1, AP5B1, SNX5, ACACA, NAV2, RELA, RAB3IL1, KDELR1, FAF2,
HEATR3, MN1, PRDM11, CEP170B, LRRIQ1, SOCS6, IFI35, KMT2E, TMEM219, LYRM2, ZC3H12A, MAP2K2, GMDS, FNBP1, LASP1, SDC4, HR, RPL22L1, RELL1, SAP30BP, CHMP2A, SREBF2, ZFHX2, ATP2B1, SERTAD2,
ATF7, TMEM132A, MTUS1, HILPDA, SHC1, NECTIN2, TJAP1, SCAMP5, MTERF3, KCTD15, ZC3HC1, SPECC1, HDGF, NSUN6, ATP5F1B, CSPG4, UBE2E1, MDC1, SLC45A3, SASH1, CACNG8, DCAF15, ANKRD13B, PKM, KLHL29,
JMJD8, SMARCA4, DLG4, NCOR2, TFDP2, MIER1, POLR1G, ZNF598, ZBTB7A, ELAC2, MAPK1IP1L, NCOA6, ADCY3, GAPDH, PRAG1, OGFRL1, ALG10, RUSF1, TUT1, ARRDC2, AP5S1, P3H4, SGPL1, CMTM7, TBCA,
FANCG, FASTKD4, H3C12, SBNO1, PLPP5, TMPO, CAPN15, TPI1, PPAN-P2RY11, NOSIP, EIF2S3B, CDC34, BID, FXR2, MED13, ARHGEF5, LGALS3BP, ZFP36L1, ARHGAP26, EIF3D, H2AC12, USP10, HCFC1, RIPK2, TMEM91,
UNKL, CTC1, SIPA1, ERRFI1, PGD, TLR5, CCT3, RBM26, STT3A, MAGED1, COQ8A, NUDC, SH3GLB2, KCNQ2, CFLAR, IMPDH2, DDX39A, SETD1A, LMTK2, CDCA5, CLU, TONSL, C11orf24, PRPF6, FAM222A,
MYDGF, TATDN2, LHX2, MISP, RFFL, ATG2A, KLHL21, CRTC2, POLR1C, CSRP1, PIP5K1C, CPNE2, TLE2, ELP5, BEND3, CYTH1, KDM2B, GOLPH3, ITGB4, DNAL4, CCNE2, NDUFB11, PHRF1, GBA2, MTFR1L,
MINDY3, JUP, CD22, TGIF2, MYO18A, COL6A1, ZNF438, MEF2D, NUP62, ZNF292, CCDC174, TAF5L, CBL, FSD1, SMIM10L1, PRSS8, GNG12, USP5, LINGO1, ATP8B2, DRG2, RRAGD, MRPL24, CYB5R3, MFN2,
CINP, C1orf35, PAFAH2, NUP188, MTAP, ATP6AP1, SNAPC4, BICD2, HELZ2, SH3GL1, PEPD, TMEM201, HSPA5, FAM91A1, PPP1R15A, CNTROB, PPM1G, ZNF639, MAP3K11, NAT14, MAP1LC3B, BRPF3, FIZ1, ATP1B1, TRA2B,
TCAF1, TAF7, EIF4A2, PROM2, C1orf226, SNX12, XAB2, RBAK, CLIC6, PYCR2, POU2AF1, NDUFAF5, ZNF587, CIAPIN1, NR1H2, BMI1, IFNLR1, RARA, NFIC, RTL6, HPS3, HS3ST3B1, WDR81, MGAT4B, MAP2K1,
RPAP2, CSNK1G1, CASZ1, MFSD12, UBE3B, SLC31A1, MAVS, SLC52A2, EIF3H, HNRNPM, ATG13, CDR2L, TP53I11, RDH14, KBTBD7, THAP1, TEX10, WRAP73, PTPN23, REEP2, GPC1, PSMD7, FOXK1, C6orf132, SPTLC1,
PPP1R12B, ZEB1, NT5E, NLGN2, NAB2, ABCF1, SETD1B, QSER1, XRCC5, RGS5, JAG2, EEF1G, ERCC3, RRP12, GBA1, MORF4L2, UQCRC1, PTK2, HNRNPC, HECW1, PPP1R26, SHISA5, YKT6, KIF2C, SMTN,
MAST3, KREMEN2, FGFR3, ARHGAP18, PRPF18, EPHA2, GSK3B, ALG11, SZRD1, TMEM94, PPCS, MTMR14

microRNA: hsa-miR-1285-3p
